Organism: Homo sapiens
Source: Enrichr library Cancer Cell Line Encyclopedia
Set type: genes highly expressed in a cancer cell line relative to other lines
Resource: https://portals.broadinstitute.org/ccle/home

Genes (69):
CFAP95, EPHA3, C7orf57, DYNC1I1, DNM3, SPDYA, LYPD1, RPRM, KDR, CDH4, SYTL5, MIR9-2HG, LRP1B, SPAG17, IRX1, CAPS, PIPOX, FAM13C, AFP, FRMD5, GFRA1, DRC9, RTL3, CPA6, NR2E1,
PCDHB9, CNEP1R1, TKTL1, SEC22B, NRP2, POU3F2, FABP7, OPA3, GPM6A, TLR4, GALNT17, CNR1, NF2, HS3ST3A1, NRG2, SLC27A6, AMPD1, CYP2C8, C5orf46, WSCD1, LOC100192378, LOC158376, LOC283547, PDE1C, PI15,
FAXC, RHOJ, GFAP, LINC00460, POPDC1, TKT, WARS2, PRSS35, GBP5, FGF12, SOX21, ZNF697, RARB, ENPP6, YY2, HRCT1, UNC5C, ADRA1D, NDP

Gene set: SNB19 CENTRAL NERVOUS SYSTEM
